Disease: torsion dystonia 2
Species: Danio rerio
Database: Alliance of Genome Resources disease annotations
Description: A dystonia that initially involves the distal limbs and later involves the neck, orofacial, and craniocervical regions, and has material basis in autosomal recessive inheritance of homozygous or compound heterozygous mutation in the hippocalcin (HPCA) gene on chromosome 1p35.
Identifier: DOID:0090038
Synonyms: dystonia musculorum deformans 2; dystonia musculorum deformans type 2; DYT2; HPCA-RELATED CONDITION; torsion dystonia 2, autosomal recessive; torsion dystonia 2, autosomal recessive type
Parent terms: is a autosomal recessive disease; is a Dystonia Musculorum Deformans
Evidence codes: IEA electronic annotation

Associated genes (1):
- hpca (hippocalcin): implicated via orthology, IEA based on HPCA (Hsa)
